Cerebellar degeneration
Homo sapiens, DisGeNET, all sources

UMLS: C0262404
Class: Disease or Syndrome

Score below 0.1, mostly text-mined (60):
CDR1, ATM, CDR2, ATXN3, RUNX1T1, AKR1C4, PRNP, CACNA1A, GRM1, HSPA5, MRE11, ATXN1, PARP1, AP2B1, APP, C4BPA, CASP3, CSTB, DAB1, ELANE, FMR1, GABRA3, GRM5, HSPB1, LY6E,
NPC1, ATXN2, SOX3, SPTBN2, SRY, PRDX2, TOP1, UBA1, UBE2I, AAAS, ARHGEF2, ZFYVE9, ABCB6, NPC2, PNPLA6, PNKP, AGTPBP1, SYNE1, FLVCR1, CDR2L, SHQ1, TDP1, CTNNBL1, SAR1A, SLC2A4RG,
CARD14, ALKBH7, CNTN4, VWA3B, C9orf72, TGM6, MIR148B, MIR202, MIR671, AAA1
